# positive regulation of vitamin D biosynthetic process (GO:0060557)

Organism: Homo sapiens
Source: miEAA, GO Annotations indirect mature

microRNAs (19):
hsa-miR-125a-5p, hsa-miR-125b-5p, hsa-miR-130a-3p, hsa-miR-143-3p, hsa-miR-15a-5p, hsa-miR-15b-5p, hsa-miR-16-5p, hsa-miR-17-5p, hsa-miR-181a-5p, hsa-miR-187-3p, hsa-miR-19a-3p, hsa-miR-203a-3p, hsa-miR-24-3p, hsa-miR-26b-5p, hsa-miR-27a-3p, hsa-miR-29b-3p, hsa-miR-34a-5p, hsa-miR-409-3p, hsa-miR-452-5p
